cytoplasmic side of plasma membrane
Mus musculus, Gene Ontology annotations

The leaflet of the plasma membrane that faces the cytoplasm, including any protein embedded in, attached to, or peripherally associated with it.

Identifier: GO:0009898
Synonyms: internal leaflet of plasma membrane; internal side of plasma membrane
Parent terms: is a cytoplasmic side of membrane; part of plasma membrane
Child terms with annotated genes: extrinsic component of cytoplasmic side of plasma membrane (51); cytoplasmic side of apical plasma membrane (1); cytoplasmic side of dendritic spine plasma membrane (1)
Aspect: cellular component
Evidence codes: IBA biological aspect of ancestor; IDA direct assay; IEA electronic annotation; ISO sequence orthology; ISS sequence or structural similarity; NAS non-traceable author statement

Genes annotated directly (60):
- Rgs1 (regulator of G-protein signaling 1): is active in, IBA | located in, ISS; IEA; ISO
- Ap2m1 (adaptor-related protein complex 2, mu 1 subunit): located in, NAS PMID:29184887
- Spta1 (spectrin alpha, erythrocytic 1): located in, ISO; IEA
- Gnaq (guanine nucleotide binding protein, alpha q polypeptide): is active in, ISO | located in, ISO; ISS PMID:19001095
- Iqce (IQ motif containing E): located in, IDA PMID:24582806
- Ptprc (protein tyrosine phosphatase receptor type C): located in, NAS (part of T cell) PMID:15661907
- Myh9 (myosin, heavy polypeptide 9, non-muscle): located in, IDA (part of myoblast) PMID:16895968; ISO; IEA
- Ptpn3 (protein tyrosine phosphatase, non-receptor type 3): is active in, IBA | located in, IEA; ISO
- Rasgrp4 (RAS guanyl releasing protein 4): located in, IDA PMID:11956218; IEA; ISO
- Fgfr3 (fibroblast growth factor receptor 3): located in, IDA PMID:14699054
- Birc2 (baculoviral IAP repeat-containing 2): located in, IDA PMID:20614026
- Ap2s1 (adaptor-related protein complex 2, sigma 1 subunit): located in, NAS PMID:29184887
- Rgs2 (regulator of G-protein signaling 2): is active in, IBA | located in, IDA PMID:21291891; ISO; IEA
- Gm2a (GM2 ganglioside activator protein): is active in, IBA | located in, ISO
- Ap2a2 (adaptor-related protein complex 2, alpha 2 subunit): located in, NAS PMID:29184887
- Ap2b1 (adaptor-related protein complex 2, beta 1 subunit): located in, NAS PMID:29184887
- Ajap1 (adherens junction associated protein 1): is active in, IBA | located in, IEA; ISO
- Diablo (diablo, IAP-binding mitochondrial protein): located in, IDA PMID:20614026
- Cyth1 (cytohesin 1): located in, IDA PMID:18042453
- Ap2a1 (adaptor-related protein complex 2, alpha 1 subunit): located in, NAS PMID:29184887
- Dnaja3 (DnaJ heat shock protein family (Hsp40) member A3): located in, IDA PMID:19038220
- Ikbkb (inhibitor of kappaB kinase beta): located in, IDA PMID:20614026; IEA
- Ppp3ca (protein phosphatase 3, catalytic subunit, alpha isoform): colocalizes with, ISO
- Ntsr1 (neurotensin receptor 1): located in, ISO; IEA
- Myh10 (myosin, heavy polypeptide 10, non-muscle): located in, IDA (part of myoblast) PMID:16895968
- Rgs8 (regulator of G-protein signaling 8): is active in, IBA | located in, ISS; ISO
- Htra2 (HtrA serine peptidase 2): located in, IDA PMID:20614026
- Nphs2 (nephrosis 2, podocin): located in, IDA PMID:11786407; IEA; ISO
- Myzap (myocardial zonula adherens protein): located in, IDA PMID:20093627
- Stac2 (SH3 and cysteine rich domain 2): is active in, IBA | located in, IDA PMID:29467163; IEA
- Efcab7 (EF-hand calcium binding domain 7): located in, IDA PMID:24582806
- Ptpn4 (protein tyrosine phosphatase, non-receptor type 4): is active in, IBA | located in, IEA; ISO
- Traf5 (TNF receptor-associated factor 5): is active in, IBA | located in, IDA PMID:20614026
- Rnf31 (ring finger protein 31): located in, IDA PMID:14678832; IDA PMID:20614026
- Gnao1 (guanine nucleotide binding protein, alpha O): is active in, IDA PMID:15585744; IEA; ISO
- Cd2 (CD2 antigen): located in, IDA PMID:1383383
- Traf6 (TNF receptor-associated factor 6): is active in, IBA | located in, IDA PMID:20614026
- Stac3 (SH3 and cysteine rich domain 3): is active in, IBA | located in, IDA PMID:28112192; IDA PMID:29467163; IEA
- Cyld (CYLD lysine 63 deubiquitinase): colocalizes with, ISO
- Myo1f (myosin IF): is active in, ISS; ISO
- Kit (Kit proto-oncogene receptor tyrosine kinase): located in, ISO; IEA
- Traf2 (TNF receptor-associated factor 2): located in, IDA PMID:20614026
- Chuk (conserved helix-loop-helix ubiquitous kinase): located in, IDA PMID:20614026; IEA
- Gnai1 (G protein subunit alpha i1): is active in, ISO | located in, ISS; ISO; IEA
- Traf3 (TNF receptor-associated factor 3): is active in, IBA | located in, IDA PMID:20614026
- Atp2c2 (ATPase, Ca++ transporting, type 2C, member 2): located in, IDA PMID:23840669
- Loricrin (loricrin cornified envelope precursor protein): located in, IDA PMID:2190691
- Gnal (guanine nucleotide binding protein, alpha stimulating, olfactory type): is active in, IDA PMID:16754875
- Shroom4 (shroom family member 4): located in, IEA; ISO; ISS PMID:16249884
- Gna12 (guanine nucleotide binding protein, alpha 12): is active in, IDA PMID:9485474; ISO; IEA
- Syt6 (synaptotagmin VI): located in, IDA PMID:10531344
- Chmp4b (charged multivesicular body protein 4B): is active in, IBA | located in, ISO
- Stac (src homology three (SH3) and cysteine rich domain): is active in, IBA | located in, IDA PMID:29467163; IEA
- Aspscr1 (ASPSCR1 tether for SLC2A4, UBX domain containing): located in, IDA PMID:14562105
- Slc4a1 (solute carrier family 4 (anion exchanger), member 1): located in, IDA PMID:17715300
- Plcd1 (phospholipase C, delta 1): is active in, IEA; ISO | located in, ISO
- Farp1 (FERM, ARH/RhoGEF and pleckstrin domain protein 1): located in, ISS; ISO; IEA
- Gna13 (guanine nucleotide binding protein, alpha 13): is active in, ISS; ISO; IEA
- Ptpn22 (protein tyrosine phosphatase, non-receptor type 22 (lymphoid)): located in, IDA PMID:10940933; ISO
- Dst (dystonin): located in, IDA PMID:16289082

Genes annotated directly: located in, ISO (21):
Acp1 Akap5 Ank1 Atp2b1 Baiap2 Cdh1 Drd4 Dsg1a Dsg1b Dsg1c Epb41 G6pd2 G6pdx Gphn Jup Map2k2 Mapt Msn Plcd4 Pten Ryr1

Genes annotated directly: located in, ISS; IEA; ISO (22):
Pkp4, Prmt8, Nlrp10, Snx5, Litaf, S100a6, Alox15, Syap1, Gnai2, Kcnip1, Osbpl2, Racgap1, Kcnab1, Iqgap1, Rhoa, Ncf1, Hck, Fermt2, Cdk16, Fer, Fes, Mien1

Genes annotated directly: located in, IEA; ISO (13):
Th, Rab21, Epn3, Gem, Dlg1, Plcd3, Esyt3, Gnai3, Pgm5, Ptp4a1, Rasa3, Ldlrap1, Ptpn7

Genes annotated directly: is active in, IBA (13):
- Chmp7 (charged multivesicular body protein 7)
- Rgs17 (regulator of G-protein signaling 17)
- Rgs18 (regulator of G-protein signaling 18)
- Rgs21 (regulator of G-protein signalling 21)
- Samd10 (sterile alpha motif domain containing 10)
- Rgs16 (regulator of G-protein signaling 16)
- Rgs19 (regulator of G-protein signaling 19)
- Rgs5 (regulator of G-protein signaling 5)
- Chmp4c (charged multivesicular body protein 4C)
- Rgs13 (regulator of G-protein signaling 13)
- Rgs20 (regulator of G-protein signaling 20)
- Samd12 (sterile alpha motif domain containing 12)
- Rgs4 (regulator of G-protein signaling 4)

Genes annotated directly: located in, ISS; ISO (5):
- Cnp (2',3'-cyclic nucleotide 3' phosphodiesterase)
- Esyt2 (extended synaptotagmin-like protein 2)
- Kcnab2 (potassium voltage-gated channel, shaker-related subfamily, beta member 2)
- Kras (Kras proto-oncogene, GTPase)
- Snx18 (sorting nexin 18)

Genes annotated directly: is active in, IEA; ISO (4):
- Jak2 (Janus kinase 2)
- Cgas (cyclic GMP-AMP synthase)
- Socs3 (suppressor of cytokine signaling 3)
- Gna11 (guanine nucleotide binding protein, alpha 11)

Genes annotated directly: is active in, ISO (5):
- Gnas (GNAS complex locus)
- Jak1 (Janus kinase 1)
- Kat2a (K(lysine) acetyltransferase 2A)
- Lyn (Lyn proto-oncogene, Src family tyrosine kinase)
- Pitpnm2 (phosphatidylinositol transfer protein, membrane-associated 2)

Complexes and other annotated entities (2):
- AP-2 Adaptor complex, alpha1 variant: located in, NAS PMID:29184887
- AP-2 Adaptor complex, alpha2 variant: located in, NAS PMID:29184887

Further genes annotated to more specific terms (40):
Dtna Gng12 Gng4 Gna14 Gnb4 Gngt1 Mcf2l Cabp1 Gng10 Gnat3 Gng5c Tirap Gng14 Gnat2 Gnb3 Myd88 Gng11 Ppp1r9b Gng3 Ryr2 Gnb2 Gngt2 Gng13 Gnat1 Gng8
Plekha4 Gng5 Tgm3 Ank2 Gna15 Atp2a2 Cnr2 Gnaz C2cd2l Jak3 Gng7 Gng2 Gpr88 Gnb1 Gnb5
